Organism: Macaca mulatta
Source: Gene Ontology annotations
Aspect: molecular function
Evidence codes: IEA electronic annotation

Genes annotated directly (2):
- JMJD7 (jumonji domain containing 7): enables, IEA
- PLA2G4B (phospholipase A2 group IVB): enables, IEA

GO term: peptidyl-lysine 3-dioxygenase activity
Catalysis of the reaction: protein L-lysine + 2-oxoglutarate + O2 = protein 3-hydroxy-L-lysine + succinate + CO2.
Identifier: GO:0106155
Parent terms: is a 2-oxoglutarate-dependent dioxygenase activity; is a catalytic activity, acting on a protein
